Organism: Homo sapiens
Source: Rat Genome Database disease ontology annotations
Evidence codes: IAGP association of genotype and phenotype

Genes annotated directly (1):
- TRAK1 (trafficking kinesin protein 1): IAGP from ClinVar; IAGP from OMIM; IAGP from ClinVar PMID:25741868; 1 more

Disease: developmental and epileptic encephalopathy 68
A developmental and epileptic encephalopathy characterized by progressive development of seizures starting in infancy, developmental delay, axial hypotonia, spasticity of the limbs, clonus, and cortical atrophy that has material basis in homozygous or compound heterozygous mutation in the TRAK1 gene on chromosome 3p22.1.
Identifier: DOID:0112204
Synonyms: DEE68; early infantile epileptic encephalopathy 68; EIEE68; TRAK1-RELATED CONDITION
Parent terms: is a early infantile epileptic encephalopathy; is a autosomal recessive disease; is a developmental and epileptic encephalopathy
